# cilium assembly

Organism: Mus musculus
Source: Gene Ontology annotations
Aspect: biological process
Evidence codes: IBA biological aspect of ancestor; IDA direct assay; IEA electronic annotation; IGI genetic interaction; IMP mutant phenotype; ISO sequence orthology; ISS sequence or structural similarity; NAS non-traceable author statement

The assembly of a cilium, a specialized eukaryotic organelle that consists of a filiform extrusion of the cell surface. Each cilium is bounded by an extrusion of the cytoplasmic membrane, and contains a regular longitudinal array of microtubules, anchored basally in a centriole.

Genes annotated directly (155):
- 2700049A03Rik: acts upstream of or within, ISO PMID:24421332 | involved in, IMP PMID:21750036; IBA
- Abcc4: acts upstream of or within, ISO PMID:25173977
- Ablim1: acts upstream of or within, ISO PMID:22684256 | involved in, IBA
- Ablim3 (actin binding LIM protein family, member 3): acts upstream of or within, ISO PMID:22684256 | involved in, IBA
- Actr2: acts upstream of or within, ISO PMID:22684256
- Adamts20 (ADAM metallopeptidase with thrombospondin type 1 motif 20): involved in, IDA PMID:30814516
- Adamts9: involved in, IDA PMID:30814516; IEA; ISO
- Ahi1: acts upstream of or within, IMP (occurs in photoreceptor cell) PMID:20592197 | involved in, IMP PMID:19625297; IMP PMID:21959375; ISO
- Alms1: acts upstream of or within, IMP (occurs in epithelial cell; occurs in collecting duct) PMID:17206865; IMP (occurs in epithelial cell; occurs in cortical renal tubule) PMID:17206865; IMP (occurs in epithelial cell; occurs in renal proximal tubule) PMID:17206865
- Arl13b: involved in, IMP PMID:17488627
- Arl6: acts upstream of or within, IMP (occurs in seminiferous tubule) PMID:22139371 | involved in, ISS; IBA; IEA; ISO
- Armc9: involved in, IEA; ISS; IBA
- Atxn10: acts upstream of or within, IMP (occurs in kidney inner medulla collecting duct epithelial cell) PMID:21565611 | involved in, IBA
- B3glct: acts upstream of or within, IMP PMID:33909046
- B9d1: acts upstream of or within, IMP (occurs in fibroblast) PMID:22179047 | involved in, IMP PMID:21725307; IMP PMID:22179047; ISS; IBA
- B9d2: involved in, IMP PMID:18287022; IBA
- Bbip1: involved in, NAS PMID:19081074; IEA; IBA; ISO
- Bbs1: acts upstream of or within, IMP PMID:18032602; IMP PMID:27979967 | involved in, IMP PMID:18299575; NAS PMID:19081074; IEA; ISO
- Bbs2: involved in, IMP PMID:18299575; NAS PMID:19081074; IBA
- Bbs4 (Bardet-Biedl syndrome 4): involved in, IMP PMID:18299575; NAS PMID:19081074; IBA
- Bbs5: involved in, NAS PMID:19081074; IBA; IEA; ISO
- Bbs7: involved in, NAS PMID:19081074; IBA
- Bbs9: involved in, NAS PMID:19081074; IMP PMID:22479622; IBA
- Bloc1s6 (biogenesis of lysosomal organelles complex-1, subunit 6, pallidin): acts upstream of or within, IMP PMID:28576874
- C2cd3: acts upstream of or within, IMP PMID:19004860 | involved in, IBA; IEA
- Cby1: acts upstream of or within, IMP (occurs in nasopharynx epithelium) PMID:19364920
- Cc2d2a: involved in, IMP PMID:21725307; IMP PMID:22179047
- Ccdc28b: acts upstream of or within, IMP PMID:35653384 | involved in, IBA; IEA; ISO
- Ccdc42: acts upstream of or within, IMP (occurs in spermatid; occurs in sperm flagellum) PMID:26945718
- Ccdc57: involved in, IMP PMID:32402286; IBA; ISO
- Ccno: acts upstream of or within, IMP (occurs in epithelial layer of efferent duct) PMID:30936178 | involved in, ISS; IEA; ISO
- Celsr2: acts upstream of or within, IGI with Celsr3 (occurs in ependymal cell) PMID:20473291; IMP (occurs in ependymal cell) PMID:20473291 | involved in, IEA
- Celsr3: acts upstream of or within, IGI with Celsr2 (occurs in ependymal cell) PMID:20473291 | involved in, IEA
- Cep290 (centrosomal protein 290): involved in, IMP PMID:21565611; IMP PMID:21725307; ISO
- Cep41: involved in, IMP PMID:22246503; IBA; IEA; ISO
- Cep70: involved in, IEA; IBA
- Cep83: acts upstream of or within, IMP PMID:23348840; ISO; ISO PMID:23530209 | involved in, ISS; IBA; IEA; ISO
- Cep89: acts upstream of or within, ISO | involved in, IEA; ISS; IBA; ISO
- Cfap263: acts upstream of or within, IMP PMID:25074808 | involved in, ISS; IBA; IEA; ISO
- Cfap410: acts upstream of or within, IMP (occurs in kidney medulla collecting duct epithelial cell) PMID:21289087
- Cfap54: involved in, IMP PMID:26224312; IBA
- Cfap58: involved in, IMP PMID:31904090
- Cfap70 (cilia and flagella associated protein 70): involved in, IMP PMID:30158508; IBA
- Cibar1: involved in, IMP PMID:29459677; IEA; ISS; IBA; 1 more
- Cibar2 (CBY1 interacting BAR domain containing 2): involved in, IEA; IBA
- Cilk1: involved in, IMP PMID:24797473; IBA; IEA; ISO
- Cplane1: acts upstream of or within, IMP (occurs in fibroblast) PMID:25877302; IMP (occurs in cerebellum) PMID:25877302; IMP (occurs in collecting duct) PMID:25877302 | involved in, IBA
- Cplane2: acts upstream of or within, IDA PMID:29038301; IMP PMID:29038301 | involved in, IMP PMID:29038301; ISS
- Disc1: involved in, IBA; ISO; IEA
- Dtnbp1: acts upstream of or within, IMP PMID:28576874 | involved in, IMP PMID:28576874
- Dync2h1: acts upstream of or within, IMP (occurs in ciliated cell; occurs in node) PMID:16061793; IMP (occurs in neurectodermal cell; occurs in forebrain) PMID:16229832; IMP (occurs in mesenchymal stem cell; occurs in forelimb bud mesenchyme) PMID:16229832; IMP (occurs in mesenchymal stem cell; occurs in hindlimb bud mesenchyme) PMID:16229832 | involved in, IBA; IEA
- Dync2i1: involved in, IBA; IEA
- Dync2i2: involved in, IDA PMID:28379358; IEA
- Dync2li1: acts upstream of or within, IMP (occurs in node) PMID:15371312
- Dzip1: acts upstream of or within, IMP (occurs in fibroblast) PMID:23955340 | involved in, IMP PMID:31118289; IBA; IEA; ISO
- Dzip1l: acts upstream of or within, IGI with Tbc1d32 PMID:29487109; IMP (occurs in mesenchymal stem cell; occurs in limb bud) PMID:29487109; IMP (occurs in neuroepithelial stem cell; occurs in neural tube) PMID:29487109; IMP (occurs in ciliary tip) PMID:29487109 | involved in, ISS; IBA; IEA; ISO
- E2f4: acts upstream of or within, IMP (occurs in ciliated epithelial cell; occurs in respiratory tract epithelium) PMID:17383628
- Ehd1: involved in, IMP PMID:25686250; ISS; IBA; IEA; 1 more
- Ehd3: involved in, IMP PMID:25686250; ISS; IBA; IEA; 1 more
- Elmod1: acts upstream of or within, IMP PMID:34818063 | involved in, IBA
- Elmod3: acts upstream of or within, IMP PMID:34818063 | involved in, IBA
- Exoc4: involved in, IMP PMID:28576874
- Fbf1 (Fas binding factor 1): acts upstream of or within, ISO | involved in, IEA; ISS; IBA; ISO
- Fhdc1: involved in, IMP PMID:29742020; IEA; ISO
- Fnbp1l: acts upstream of or within, ISO PMID:22684256
- Foxj1: involved in, IMP PMID:17488776; IMP PMID:9739041; ISS; IEA; 1 more
- Fsip1: acts upstream of or within, IMP PMID:33901807
- Fuz: acts upstream of or within, IMP (occurs in embryo) PMID:19877275 | involved in, IMP PMID:19767740; IMP PMID:20962855
- Gmnc: acts upstream of or within, IMP (occurs in tracheal epithelial cell) PMID:26882546; IMP (occurs in epithelial layer of efferent duct) PMID:30936178
- Hoatz: involved in, IMP PMID:32248064; IEA
- Hyls1: involved in, ISS; IBA
- Ift122: acts upstream of or within, IGI with Wdr19 (occurs in neural tube) PMID:22689656; IMP (occurs in neural tube) PMID:22689656; IMP (occurs in optic vesicle; occurs in eye epithelium) PMID:28778798 | involved in, IMP PMID:19000668; NAS PMID:27806291; IEA; ISS; 1 more
- Ift140: acts upstream of or within, IMP (occurs in collecting duct) PMID:22282595 | involved in, NAS PMID:27806291; ISS; IEA; ISO
- Ift172: acts upstream of or within, IMP (occurs in fibroblast) PMID:18488998; IMP PMID:21552265; IMP (occurs in node) PMID:21653639; IMP (occurs in optic vesicle; occurs in eye epithelium) PMID:28778798 | involved in, IMP PMID:14603322; NAS PMID:26980730; IEA; ISO
- Ift20: acts upstream of or within, IMP (occurs in kidney collecting duct cell; occurs in metanephros) PMID:18981227; IMP (occurs in embryonic stem cell) PMID:19654211; IMP (occurs in cochlear inner hair cell; occurs in cochlea) PMID:25605782; IMP (occurs in cochlear outer hair cell; occurs in cochlea) PMID:25605782; 2 more | involved in, NAS PMID:26980730; IBA; IEA; ISO
- Ift22: involved in, NAS PMID:26980730
- Ift25: involved in, NAS PMID:26980730
- Ift27: involved in, NAS PMID:26980730
- Ift38: acts upstream of or within, IMP (occurs in lateral plate mesoderm) PMID:23351563 | involved in, IMP PMID:26980730; NAS PMID:26980730; IBA; IEA; 1 more
- Ift43 (intraflagellar transport 43): involved in, NAS PMID:27806291; ISS; IEA; ISO
- Ift46: acts upstream of or within, IMP (occurs in osteoblast) PMID:21289087 | involved in, NAS PMID:26980730; IBA
- Ift52: involved in, NAS PMID:26980730; IBA; IEA; ISO
- Ift54: acts upstream of or within, IMP PMID:21945076 | involved in, NAS PMID:26980730; IBA
- Ift56: acts upstream of or within, ISO PMID:22718903 | involved in, IMP PMID:22718903; NAS PMID:26980730; ISS; IEA; 1 more
- Ift57: involved in, NAS PMID:26980730
- Ift70b: involved in, NAS PMID:26980730
- Ift74: involved in, NAS PMID:26980730; IEA; ISS; ISO
- Ift80: acts upstream of or within, IMP (occurs in stromal cell of bone marrow) PMID:23333501; IMP (occurs in arcuate nucleus) PMID:26053317; IMP PMID:32227389 | involved in, NAS PMID:26980730; IBA
- Ift81: involved in, NAS PMID:26980730; IEA; ISS; ISO
- Ift88: acts upstream of or within, IMP (occurs in embryonic stem cell) PMID:19654211; IMP (occurs in kidney medulla collecting duct epithelial cell) PMID:21289087; IMP (occurs in kidney inner medulla collecting duct epithelial cell) PMID:21565611 | involved in, IMP PMID:11062270; NAS PMID:26980730; IMP PMID:31761534
- Inpp5e: acts upstream of or within, IDA PMID:34093381
- Intu: acts upstream of or within, IMP (occurs in neural tube) PMID:25774014; IMP (occurs in metanephros) PMID:25774014; IMP PMID:29038301 | involved in, IMP PMID:20067783; IEA; IBA
- Iqcb1: involved in, IMP PMID:21565611; IEA; IBA; ISO
- Iqub (IQ motif and ubiquitin domain containing): acts upstream of or within, IMP (occurs in kidney medulla collecting duct epithelial cell) PMID:21289087 | involved in, IBA
- Kif27: involved in, IDA PMID:19305393
- Kif3a: acts upstream of or within, IMP PMID:10220415; IMP (occurs in heart) PMID:18729223; IMP (occurs in fibroblast) PMID:19684112; IMP (occurs in keratinocyte) PMID:21703454; 1 more | involved in, IMP PMID:21209331; IMP PMID:21670265; IBA
- Kif3b: involved in, IMP PMID:9865700; IBA; IEA; ISO
- Lama5: acts upstream of or within, IMP (occurs in mesenchymal stem cell; occurs in skin) PMID:16365040
- Mcidas (multiciliate differentiation and DNA synthesis associated cell cycle protein): acts upstream of or within, IMP (occurs in epithelial layer of efferent duct) PMID:30936178 | involved in, ISS
- Mettl13: acts upstream of or within, IMP (occurs in Leydig cell) PMID:30178547
- Mkks: acts upstream of or within, IMP PMID:15772095 | involved in, IMP PMID:18299575; IEA; ISS; IBA; 1 more
- Mks1: involved in, IMP PMID:17185389; IMP PMID:21565611; IMP PMID:21725307; IBA; 2 more
- Nme5 (NME/NM23 family member 5): acts upstream of or within, IMP (occurs in sperm; occurs in epididymis) PMID:21746835
- Nme7: involved in, IDA PMID:39824631; IEA; ISO
- Nme8: acts upstream of or within, ISO | involved in, IBA
- Nphp3: involved in, IMP PMID:18371931; ISS
- Ofd1 (OFD1, centriole and centriolar satellite protein): involved in, IMP PMID:16311594; IDA PMID:20230748; IBA; ISO; 1 more
- Onecut1: acts upstream of or within, IMP (occurs in ciliated epithelial cell; occurs in dorsal pancreatic duct of pancreas body) PMID:16472605; IMP (occurs in ciliated epithelial cell; occurs in ventral pancreatic duct) PMID:16472605; IMP (occurs in ciliated epithelial cell; occurs in dorsal pancreatic duct of pancreas tail) PMID:16472605
- Onecut2: acts upstream of or within, IMP (occurs in ciliated epithelial cell; occurs in dorsal pancreatic duct of pancreas body) PMID:16472605; IMP (occurs in ciliated epithelial cell; occurs in ventral pancreatic duct) PMID:16472605; IMP (occurs in ciliated epithelial cell; occurs in dorsal pancreatic duct of pancreas tail) PMID:16472605
- Pcm1: involved in, IEA; ISS; ISO
- Pibf1: involved in, IBA; IEA; ISO
- Pkhd1: acts upstream of or within, IMP PMID:18235088
- Prickle1: involved in, IMP PMID:26883626
- Ptpdc1: acts upstream of or within, IMP (occurs in kidney medulla collecting duct epithelial cell) PMID:21289087 | involved in, IEA; IBA
- Rab23 (RAB23, member RAS oncogene family): involved in, IMP PMID:40825043; IEA; ISO
- Rab29: involved in, IMP PMID:26021297
- Rab8a: involved in, IMP PMID:25860027; ISS; IBA; IEA; 1 more
- Rabl2: acts upstream of or within, IMP (occurs in spermatid; occurs in testis) PMID:23055941 | involved in, IEA
- Rfx2: involved in, IMP PMID:26162102; IMP PMID:26853561; IBA
- Rfx3: involved in, IMP PMID:20413507
- Rfx4: acts upstream of or within, IMP (occurs in neurectodermal cell; occurs in neural tube floor plate) PMID:19887680
- Ro60: acts upstream of or within, IMP (occurs in kidney medulla collecting duct epithelial cell) PMID:21289087
- Rpgrip1l: acts upstream of or within, IMP (occurs in neural tube) PMID:17553904; IMP (occurs in limb) PMID:17553904
- Sclt1: acts upstream of or within, ISO | involved in, ISS; IBA; IEA; ISO
- Septin2: involved in, IMP PMID:20558667; IMP PMID:22179047; IBA
- Spag16: involved in, IDA PMID:19305393
- Stk36: involved in, IDA PMID:19305393; IEA; ISO
- Tbc1d32: acts upstream of or within, IGI with Dzip1l PMID:29487109
- Tctn1: involved in, IMP PMID:21725307; IBA
- Tctn2: involved in, IMP PMID:21565611; IMP PMID:21725307; IBA
- Tctn3: involved in, IMP PMID:21725307; IBA
- Tekt3: involved in, IMP (results in morphogenesis of sperm flagellum) PMID:18951373; IBA
- Tmem107: acts upstream of or within, IMP (occurs in node) PMID:31887266 | involved in, IMP PMID:22698544; ISS; IEA; ISO
- Tmem17: involved in, IMP PMID:22179047
- Tmem216: involved in, IMP PMID:21725307; ISS; IEA; ISO
- Tmem231: acts upstream of or within, IMP (occurs in fibroblast) PMID:22179047 | involved in, IMP PMID:22179047; IBA
- Tmem237 (transmembrane protein 237): involved in, IMP PMID:22152675; IBA; ISO
- Tmem67 (transmembrane protein 67): involved in, IMP PMID:17185389; IMP PMID:19515853; IMP PMID:21725307; IEA; 2 more
- Trappc14: involved in, IEA; IBA; ISO
- Ttbk2: involved in, IMP PMID:23141541; IBA; IEA
- Ttc21b: involved in, NAS PMID:27806291
- Ttc8: acts upstream of or within, IMP PMID:21646512; IMP (occurs in ependymal cell; occurs in brain ventricle) PMID:25605782 | involved in, NAS PMID:19081074; IMP PMID:22479622; IEA
- Ttll3: acts upstream of or within, IGI with Ttll8 PMID:23897886 | involved in, ISS; IEA
- Ttll8: acts upstream of or within, IGI with Ttll3 PMID:23897886; IMP PMID:23897886 | involved in, IEA
- Txndc15: involved in, IDA PMID:29459677; IBA
- Tzmp1: involved in, IMP PMID:41270742; ISO
- Unc119b: involved in, IBA; IEA; ISO
- Usp9x: acts upstream of or within, ISO | involved in, ISO
- Wdpcp: acts upstream of or within, IMP PMID:24302887 | involved in, ISS
- Wdr11: involved in, IDA PMID:29263200; IEA
- Wdr19: acts upstream of or within, IMP PMID:22228095; IGI with Ift122 (occurs in neural tube) PMID:22689656; IMP (occurs in fibroblast) PMID:22689656; IMP (occurs in neural tube) PMID:22689656; 1 more | involved in, NAS PMID:27806291; IBA
- Wdr35: involved in, IMP PMID:21473986; NAS PMID:27806291; IEA; IBA; 1 more
- Wwtr1: acts upstream of or within, IMP (occurs in collecting duct) PMID:17251353
- Yif1b: involved in, IMP PMID:33103737
- Zfp423: acts upstream of or within, IMP PMID:27727273

Genes annotated directly: involved in, ISS; IEA; ISO (14):
- Actr3 (ARP3 actin-related protein 3)
- Atp6v1d (ATPase, H+ transporting, lysosomal V1 subunit D)
- Avil (advillin)
- Cep19 (centrosomal protein 19)
- Cfap20 (cilia and flagella associated protein 20)
- Dnaaf1 (dynein, axonemal assembly factor 1)
- Gsn (gelsolin)
- Kif24 (kinesin family member 24)
- Micall1 (microtubule associated monooxygenase, calponin and LIM domain containing -like 1)
- Ndufaf2 (NADH:ubiquinone oxidoreductase complex assembly factor 2)
- Plk4 (polo like kinase 4)
- Ptpn23 (protein tyrosine phosphatase, non-receptor type 23)
- Snap29 (synaptosomal-associated protein 29)
- Ubxn10 (UBX domain protein 10)

Genes annotated directly: acts upstream of or within, ISO (5):
Dnah5 Dnai2 Marchf7 Pcnt Trim32

Genes annotated directly: involved in, ISS; ISO (9):
Fam161a, Alpk1, Ssx2ip, Mcrs1, 4933427D14Rik, Rab34, Ccdc15, Cfap53, Wdr90

Genes annotated directly: involved in, IEA; ISO (9):
- Cfap298 (cilia and flagella associate protien 298)
- Drc2 (dynein regulatory complex subunit 2)
- Kctd10 (potassium channel tetramerisation domain containing 10)
- Pla2g3 (phospholipase A2, group III)
- Cfap221 (cilia and flagella associated protein 221)
- Nek1 (NIMA (never in mitosis gene a)-related expressed kinase 1)
- Ocrl (OCRL, inositol polyphosphate-5-phosphatase)
- Lrrc45 (leucine rich repeat containing 45)
- Rab17 (RAB17, member RAS oncogene family)

Genes annotated directly: involved in, ISO (5):
- Togaram1 (TOG array regulator of axonemal microtubules 1)
- Erich3 (glutamate rich 3)
- Rpgr (retinitis pigmentosa GTPase regulator)
- Flna (filamin, alpha)
- Rab3ip (RAB3A interacting protein)

Genes annotated directly: involved in, IBA (25):
- Kif2b (kinesin family member 2B)
- Rilpl2 (Rab interacting lysosomal protein-like 2)
- Tekt2 (tektin 2)
- Rilp (Rab interacting lysosomal protein)
- Kif3c (kinesin family member 3C)
- Tekt1 (tektin 1)
- Kif2a (kinesin family member 2A)
- Cfap184 (cilia and flagella associated protein 184)
- Ehd4 (EH-domain containing 4)
- Tekt5 (tektin 5)
- Ehd2 (EH-domain containing 2)
- Dnmbp (dynamin binding protein)
- Cdc14a (CDC14 cell division cycle 14A)
- Cdc14b (CDC14 cell division cycle 14B)
- Tekt4 (tektin 4)
- Cfap161 (cilia and flagella associated protein 161)
- Rilpl1 (Rab interacting lysosomal protein-like 1)
- Kif2c (kinesin family member 2C)
- Cpap (centrosome assembly and centriole elongation protein)
- Poc1a (POC1 centriolar protein A)
- Mak (male germ cell-associated kinase)
- Ttc39c (tetratricopeptide repeat domain 39C)
- Fbxw8 (F-box and WD-40 domain protein 8)
- Cfap47 (cilia and flagella associated protein 47)
- Dusp23 (dual specificity phosphatase 23)

Genes annotated directly: involved in, ISS; IBA; IEA; ISO (11):
- Arl3 (ADP-ribosylation factor-like 3)
- Ccdc66 (coiled-coil domain containing 66)
- Cep126 (centrosomal protein 126)
- Cep162 (centrosomal protein 162)
- Cep20 (centrosomal protein 20)
- Cep250 (centrosomal protein 250)
- Fam149b (family with sequence similarity 149, member B)
- Parva (parvin, alpha)
- Poc1b (POC1 centriolar protein B)
- Snx10 (sorting nexin 10)
- Tbc1d31 (TBC1 domain family, member 31)

Genes annotated directly: involved in, ISS (5):
- Atp6v0d1 (ATPase, H+ transporting, lysosomal V0 subunit D1)
- Galnt11 (polypeptide N-acetylgalactosaminyltransferase 11)
- Macir (macrophage immunometabolism regulator)
- Notch1 (notch 1)
- Septin7 (septin 7)

Genes annotated directly: involved in, ISS; IBA; ISO (4):
Asap1, Cep164, Dcdc2a, Tmem138

Genes annotated directly: involved in, IEA (4):
Rsph4a, Nudcd3, Rsph6a, Dynlt2b

Shown not to apply (2):
- 1700012B09Rik (RIKEN cDNA 1700012B09 gene): involved in, IMP PMID:28666954
- Ift25 : involved in, IMP PMID:22595669

Complexes and other annotated entities (3):
- BBSome complex: involved in, NAS PMID:19081074
- Intraflagellar transport complex A: involved in, NAS PMID:27806291
- Intraflagellar transport complex B: involved in, NAS PMID:26980730

Further genes annotated to more specific terms (142):
Ube2b, Mir449b, Enkd1, Fbxo24, Mapre1, Drc7, Wdr44, Spag6l, Lrrc23, Ttll1, Nsun7, Hydin, Misfa, Cfap69, Dcx, Mir449c, Cfap61, Dnah2, Dnah17, Dnai4, Neurl1a, Arl13a, Cep128, Dnah3, Clcn4,
Ccdc39, Dnaaf5, Dnai3, Cfap43, Cfap91, Vdac3, Rsph1, Cfap206, Dnal1, Odad3, Rp1, Meig1, Dnah7b, Cfap57, Gk2, Dnaaf2, Ccdc63, Rpgrip1, Iqcg, Zmynd12, Cfap44, Gfy, Dnah8, Pfn4, Dnhd1,
Ccdc13, Ccdc181, Spata6, Gorab, Akap4, Mir34c, Spag17, Jhy, Clxn, Ccdc159, Pierce1, Armc2, Pcdh15, Mir34b, Lrrc46, Ccdc40, Atmin, Ulk4, Mycbpap, Dynll1, Odad1, Dnaaf6, Cfap65, Noto, Cfap46,
Klc3, Tbc1d21, Ttll5, Dnaaf10, Dnah7a, Pdcl2, Dnaaf19, Dnah7c, Bbof1, Ttc12, Tpgs1, Dctn1, Fsip2, Kcnj10, Ccdc188, Mir449a, Cfap74, Odad2, Ak7, Armc12, Dnajb13, Tmem80, Cfap100, Ccdc146, Kcnq1,
Cfap157, Cep350, Vangl2, Spef2, Axdnd1, Cc2d2b, Ccdc38, Csnk1d, Dnali1, Spaca9, Lrguk, Dnaaf11, Dnaaf6rt, Rsph9, Rp1l1, Cep78, Stil, Cabcoco1, Drc4, Kcnf1, Dnaaf4, Odad4, Ccdc183, Cfap73, Cfap97d1,
Pierce2, Dnai1, Cfap119, Dnaaf3, Drc1, Bbs10, Dnah1, Nphp1, Spef1, Daw1, Cep131, Spag1, Mns1, Zmynd10, Iqcn, Dnah12, Exoc5

Identifier: GO:0060271
Synonyms: ciliogenesis; cilium formation; microtubule-based flagellum assembly
Parent terms: is a cilium organization; is a organelle assembly; is a plasma membrane bounded cell projection assembly
Child terms with annotated genes: axoneme assembly (119); intraciliary transport involved in cilium assembly (7); motile cilium assembly (107); cytosolic ciliogenesis (6); trans-Golgi to periciliary membrane compartment transport (1); ciliary transition zone assembly (3); non-motile cilium assembly (63)
